Kinase: PKG1/Prkg1
Species: Mus musculus
Database: PTMsigDB
Category: kinase substrate sites curated by PhosphoSitePlus

Substrates and sites (9):
- Bad (BCL2-associated agonist of cell death): S155
- Gabrb1 (gamma-aminobutyric acid type A receptor subunit beta 1): S434
- Kcnma1 (potassium large conductance calcium-activated channel, subfamily M, alpha member 1): S873; S1112; S692
- Lasp1 (LIM and SH3 protein 1): T156
- Pde5a (phosphodiesterase 5A, cGMP-specific): S92
- Prkg1 (protein kinase, cGMP-dependent, type I): S81; T58; S65; T59; T85
- Rhoa (ras homolog family member A): S188
- Smad3 (SMAD family member 3): T388; S309
- Trpc6 (transient receptor potential cation channel, subfamily C, member 6): T69
